# trim22

Organism: Homo sapiens
Source: Harmonizome dataset GeneRIF Biological Term Annotations
Set type: biological term
Association: gene-biological term associations from literature-supported statements describing functions of genes
Measurement: association by literature curation

tripartite motif containing 22. The protein encoded by this gene is a member of the tripartite motif (TRIM) family. The TRIM motif includes three zinc-binding domains, a RING, a B-box type 1 and a B-box type 2, and a coiled-coil region. This protein localizes to the cytoplasm and its expression is induced by interferon. The protein down-regulates transcription from the HIV-1 LTR promoter region, suggesting that function of this protein may be to mediate interferon's antiviral effects. Alternative splicing results in multiple transcript variants. [provided by RefSeq, Dec 2010] (NCBI Entrez Gene Database, 10346)

Genes (11):
- TRIM5 (tripartite motif containing 5)
- TRIM22 (tripartite motif containing 22)
- EIF4G1 (eukaryotic translation initiation factor 4 gamma 1)
- EIF4E (eukaryotic translation initiation factor 4E)
- TP53 (tumor protein p53)
- TAB2 (TGF-beta activated kinase 1 (MAP3K7) binding protein 2)
- IRF1 (interferon regulatory factor 1)
- EP300 (EP300 lysine acetyltransferase)
- TRAF6 (TNF receptor associated factor 6)
- BST2 (bone marrow stromal cell antigen 2)
- SMARCA4 (SWI/SNF related BAF chromatin remodeling complex subunit ATPase 4)
